Organism: Arabidopsis thaliana
Source: Gene Ontology annotations
Aspect: biological process
Evidence codes: IEP expression pattern

Genes annotated directly (2):
- AT1G56300 (Chaperone DnaJ-domain superfamily protein): acts upstream of or within, IEP PMID:18334669
- IAA29 (indole-3-acetic acid inducible 29): acts upstream of or within, IEP PMID:18334669

GO term: response to cyclopentenone
Any process that results in a change in state or activity of a cell or an organism (in terms of movement, secretion, enzyme production, gene expression, etc.) as a result of a cyclopentenone stimulus. Cyclopentenones are oxylipins derived from polyunsaturated fatty acids. They are structurally similar to jasmonic acid, but contain a reactive unsaturated carbonyl structure in the cyclo-ring. Cyclopentenones include phytoprostanes and 12-oxo-phytodienoic acid.
Identifier: GO:0010583
Parent terms: is a response to chemical
